Gene list: PMC9454133-40364 2022 414 MOESM1 ESM.docx-5-Genes Enriched In Validated Targets Of C-MYC Transcription Activation Pathway MYC
Species: Homo sapiens
Database: Enrichr library Rummagene transcription factors
Study: PMC9454133
Set type: gene sets mined from supplementary tables of open-access papers
Resource: https://rummagene.com/

Genes (15):
BMI1, COMMD3-BMI1, E2F3, EIF4E, HSP90AA1, HSP90AA4P, HSPA4, HSPD1, MTDH, NPM1, NUCLEOLIN, PDCD10, PEG10, PMAIP1, TAF9
